Set: alcohol dependence
Species: Homo sapiens
Database: Harmonizome dataset GAD Gene-Disease Associations
Description: A primary, chronic disease with genetic, psychosocial, and environmental factors influencing its development and manifestations. The disease is often progressive and fatal. It is characterized by impaired control over drinking, preoccupation with the drug alcohol, use of alcohol despite adverse consequences, and distortions in thinking, most notably denial. Each of these symptoms may be continuous or periodic. (Morse & Flavin for the Joint Commission of the National Council on Alcoholism and Drug Dependence and the American Society of Addiction Medicine to Study the Definition and Criteria for the Diagnosis of Alcoholism: in JAMA 1992;268:1012-4). Disorders related to or resulting from abuse or mis-use of alcohol. (Experimental Factor Ontology, EFO_0003829)
Set type: disease
Association: gene-disease associations curated from genetic association studies
Measurement: genetic association by data aggregation from genome-wide association and other genetic association studies

Genes (28):
ADH1B, ALDH2, CAST, CC2D2B, CCKAR, CNR1, DRD2, ERAP1, ESR1, GABRA2, GABRA6, GABRB1, GABRG2, GABRG3, GRIK3, GRM5, HTR1B, HTR2A, NPY, PECR, PKNOX2, PPP2R2B, SH3BP5, SLC1A2, SLC22A1,
SLC6A4, TPK1, ZNF285
